ARHGEF17 (Homo sapiens): relations recorded in MSigDB transcription factor motif sets

ARHGEF17 has its expression controlled by FOXQ1; MAZ; SP1; SRF; YY1; ZIC1.